# nuclear replication fork

Organism: Homo sapiens
Source: Harmonizome dataset COMPARTMENTS Text-mining Protein Localization Evidence Scores
Set type: cellular component
Association: protein-cellular component associations from automated text-mining of biomedical literature
Measurement: association by text-mining

The Y-shaped region of a nuclear replicating DNA molecule, resulting from the separation of the DNA strands and in which the synthesis of new strands takes place. Also includes associated protein complexes. (Gene Ontology, GO_0043596)

Genes (220):
TRIM21, RPA2, STN1, RPA1, RFC1, RAD51, RFC4, RFC5, RFC3, RFC2, XPA, RAD52, PCNA, CHEK1, ATM, ATRIP, FEN1, DNA2, WRN, RPA3, ATR, PRKDC, RO60, EXO1, TOP1,
SSB, TIPIN, SMARCAL1, SNRNP70, PURB, LIG1, RPA4, HLA-DRB1, RECQL, CLSPN, SPSB3, PRIM1, ERCC5, RAD9A, PLAT, NABP2, RAD17, RMI1, TP53, MRE11, ERCC1, DMWD, H2AX, ERCC4, BRCA2,
XPC, WDHD1, TENT4A, CDC45, SP100, HSPG2, HSPA4, TOPBP1, BLM, SSBP1, MLH1, RAD23B, TICAM2, RFWD3, RAD50, RECQL4, GTF2H4, POLL, AICDA, CDK2, HELB, SERTAD3, XRCC6, BRCA1, SSBP3,
RMI2, RAD18, BRIP1, POT1, UNG, PPAN, MRC1, TIMELESS, HUS1, HNRNPA1, MSH2, PRPH, MCM2, TOP3A, HLTF, RPAIN, MCM7, HLA-DPB1, MCAT, CD79A, PIF1, HLA-DQA1, RNF4, POLH, NABP1,
LIG3, REV1, SPO11, RPAP1, PLG, KCTD5, DNAH8, CTC1, MCM8, HSPBP1, MSH4, LIG4, MDC1, OR13H1, SPAG11A, KLHL7, OR10R2, CENPB, POLD1, SPAG11B, NEIL1, RECQL5, SPATA22, MLH3, POLB,
ANXA2, POLD3, SUB1, TRH, NUCLEOLIN, RRH, BCAS2, CDC7, HFM1, GPR132, CDK1, LDB1, HELQ, ATAD5, TMEM11, FANCD2, ZNF77, USP1, TELO2, TCTA, MDM2, A2M, SHPRH, PALB2, CLPX,
MCM4, IL17C, SSBP2, FUBP3, SERTAD1, KMT5A, DTYMK, DBF4, RNASEH1, SLC71A1, HNRNPDL, APEX2, YBX1, FOS, BTNL2, HNRNPC, NANS, UIMC1, POLM, NEIL2, PRTN3, KLHL12, IFI16, GINS4, PLRG1,
POLN, MCMBP, NBN, HAUS3, PSMD14, NLRP5, CDK7, RLIM, WDR11, PPP4R2, CDA, GALK1, TRIM24, MCM5, HNRNPUL1, RPL23, CDKN1A, ATAD3C, SYCP1, MCM10, LCT, PARP1, MSH3, RPAP3, CALR,
C4A, MSH6, ADAT2, REV3L, SSNA1, SENP6, DSCC1, PPP1R10, PASK, RNF8, RAD51D, RPL39, RBBP8, DDX11L8, TERF1, STK39, PML, TPH1, TINF2, DDX11
